Transcription factor: ZNF317 (zinc finger protein 317)
Species: Homo sapiens
Database: ChEA3 tissue library, fibroblast
Content: genes co-expressed with the factor in samples of this tissue

Co-expressed genes (300):
FOXK1, KIF5C, GTPBP1, MATR3, KRTAP5-2, NRSN1, DUSP8, DUSP26, KIDINS220, CHD8, TTBK1, AEN, BCL2L1, CAMSAP1, SCAMP5, BRSK1, CRY2, HERC1, FBXO21, CLCN4, SNAP91, DTX3, AKAP8L, LMTK2, CLASP2,
AC012078.2, CSRNP3, AC004920.2, BIRC6, PATE3, MTCO1P27, OTULIN, CEP85L, RIMBP2, CYFIP2, UBR5, SNAP25, DCLK1, NCOA1, DDX24, IGF1, DHX30, KIF1A, PODXL2, GDF11, CAND1, RBM15, EFNA3, NCAM2, DLX1,
GPRIN3, MGA, ADGRL1, SLC23A2, FOXO6, MTCL3, APBB1, MTOR, FAM171A2, RARB, AMBRA1, TCF20, PCLO, HMGB1P19, ITPR1, DOCK3, KIF1B, GIGYF2, PCDHAC1, LMTK3, PCSK1N, ZNF609, MAP3K10, PPM1L, MYT1L,
UBC, WDFY3, ZNF274, TAS2R13, GRM5, DLX2, CLTC, DGKD, NBEA, CNTN1, ADGRB3, APC, XPR1, ENHO, KDM5B, FAT3, SLC4A8, R3HDM2P1, SBF2, RRAGD, NAP1L2, ZNF385D, PEG10, ATP8A1, BRSK2,
SBF1, RANBP2, GOLGA2P7, IRF2BP1, SMCR8, HLF, ZNF286B, PIK3R1, KANSL2, TRIM9, SEPTIN3, ASPNAT, SPTBN1, RP11-640N20.1, KBTBD11, CDK5R2, RLIM, AVL9, CDS2, ZNF776, ZNF329, RLF, CYP4A22, HECTD4, CTNNB1,
ITM2A, RMND5A, DYRK1A, ATP6V0A1, BBC3, RALGAPA1, DICER1, RABEP1, CELF1, HECTD1, CA11, CAMK4, NRXN2, SLC22A17, ADGRB2, CTAGE8, SCAF8, ZBTB37, OGDHL, YTHDC1, LRP1B, COL25A1, RRM2B, KLHL11, DIP2B,
PUM1, STMN4, GTF3C1, NCAM1, BRINP1, MAP3K9, BRD2, ZFR, SFPQ, SLC8A3, SCRT1, WAC, MED13, LRBA, BLTP1, RUFY3, STX3, ABCD2, SPG11, SYP, SLITRK1, RAPGEF4, PHF3, MIER3, LRRC4B,
SF3B1, PITPNM1, KIAA0513, DDX6, KDM5C, PSD, SYT1, ARHGEF12, FAM234B, SPTAN1, UTP20, PPFIA3, IGFBP2, FBXL21P, CDK5R1, RP11-332O19.2, CERS6, GPC5, HLA-B, BRINP3, HHIPL2, CLPB, BRWD1, CHD4, PPM1E,
ATXN1L, ATRNL1, SYNE1, USP15, DNAJC6, TMOD2, AFF4, SUSD4, TRIL, PIKFYVE, GRIA2, CHST11, HNRNPC, MGAT4C, NGRN, SLAIN1, RP3-520B18.1, ROBO1, OLFM3, THSD7A, LNPEP, DYNC1H1, KRT8P46, ZDHHC11B, NUFIP2,
ZNF91, SMARCC2, PPFIA2, FBXW11, RPL12P20, TET2, BRINP2, ALMS1, SECISBP2L, UBR4, FEM1B, CHD5, LIN7A, FAM53B, SLC4A10, UBQLN1, NBL1, NSD1, DLG2, DDB1, ASH1L, ZC3H6, ASCL5, CPE, ATF4,
SNN, CNTFR, BMF, DIDO1, KRTAP5-1, FAF1, NRXN1, HS6ST3, NOC3L, AP1G1, CCNL2P1, NUP98, RAP1GAP, TBC1D12, HAPSTR1, EHMT2, STRN4, CRKL, ARVCF, MED12L, ZZEF1, IL1RAP, FAM131B, SF3B3, ADAM22,
RORA, FBXL19, RELL2, ARK2N, FBXW7, ZBTB20, CTDSPL2, KMT2A, REEP1, ALKBH5, NEURL1, OR11M1P, ASTN1, RALGAPB, RNF157, RELCH, CPNE4, WRNIP1, RC3H2, RNF40, RP11-158L12.2, AC011290.5, VPS13D, EEF1A2, GRK3
